Organism: Homo sapiens
Source: GTRD 20.06 (part 3 of 4)
Method: at least one ChIP-seq meta-cluster of the factor in the promoter, -1000 to +100 bp from the transcription start site

Bound genes, continued:
LHX4, ENSG00000267179, NCAPH, DENND4A, LRRFIP2, AFF1, HIPK2, ENSG00000237863, UMAD1, ARHGAP19-SLIT1, ESS2, ZNF555, PPFIA1, CERK, ENSG00000272772, ITPRIP, UGDH, SREBF1, ENSG00000282682, STPG2, TOP1MT, ZNF787, ABCC5, GPAA1, EREG,
AP000781.1, KIF16B, PTPRG, TOM1L2, C11orf98, RNVU1-14, DMD, TMEM127, LIPT2, AC008763.1, AP5S1, UBE2D4, TOMM40, ENSG00000231467, LARS1, DBI, MIR3912, C17orf58, ANGEL2, RBBP9, SNX13, PARPBP, ANKMY2, ARL5A, SDHAF1,
DOCK3, ENTPD5, ATP1B3, PNISR, ZNF575, ENSG00000261420, TOR1AIP2, PRDX3, USP36, CUEDC2, H2AC6, ACP1, LYST, FZD8, RNPEP, PATL2, AC011495.3, GNG7, NDNF, KRIT1, DDX42, LINC01779, FBXO9, RNU5A-1, SIRT5,
DST, VIM-AS1, DENND3-AS1, GCN1, HEXA-AS1, COA3, OXA1L-DT, AC006111.2, GCC2-AS1, BCKDHA, ZNF490, LSM2, CPTP, TNRC6B, SATB2-AS1, AC018766.1, UTP23, AC245014.3, SMARCC2, ENSG00000272438, RNU6-31P, UNC79, TEDC2, LRRC4C, PHOX2A,
MEA1, ARV1, CERS5, RILP, Y_RNA, ENSG00000267598, CDC25C, SHC4, LAP3, ZNF571-AS1, NUDT21, GNA13, ENSG00000261595, ENSG00000184414, RAB11FIP2, EID2B, CCNG2, EIF4E, TYW1B, AC005332.1, ZNF26, UBE2G2, SYT17, AC145124.1, TTC5,
HCP5, PSME1, FBXL14, APOO, CRTAP, TCOF1, PJVK, LLPH, SLC30A1, SFXN4, NSL1, MIR5091, SPSB4, TIGD1, SLC9A5, ENSG00000231160, FBXO31, SLC17A7, DOLK, ENSG00000183674, AL049874.3, ASTE1, CHRNA5, ENSG00000198948, BCAT2,
PRUNE1, ZGPAT, ATP13A2, SEC61G-DT, FKBP1A, AC005696.2, PDXK, UNC93B1, RND2, ENSG00000237753, EXPH5, RNF44, EIF2D, CCDC178, FMNL3, DISP3, ENSG00000256377, LMBRD1, AC068580.1, ZMAT3, CABP1-DT, PRDX5, PISD, NAGPA-AS1, HNRNPR,
PIGQ, EPHA6, ENSG00000272662, MAP7D1, CCDC51, MPI, GOLGA3, ENSG00000256861, COMMD9, ACP5, SFXN2, FN1, LAMP1, OSCP1, JSRP1, SLC4A1AP, CTDSPL2, STX8, HSP90AB1, PPARG, ENSG00000247735, INAVA, AFG1L, SLC25A36, PCYOX1L,
POLR1F, MORC3, PRXL2B, DAO, CPLANE2, TMEM263, SRSF5, TSFM, INAFM1, MIR9-1HG, SMC5, SDHAP3, ABHD18, UBXN11, ZNF17, H4C11, ENSG00000279692, MIR449C, ZNF644, DYNC2I2, AC137590.2, TSPYL1, NAT9, SLC44A1, CHKB-CPT1B,
OTULIN-DT, SNORA77B, KDELR2, AC015802.4, BSN-DT, HEATR5B, SAV1, SPECC1-DT, CHMP5, ENSG00000279394, ENSA, PPIEL, LYSMD4, PRRG4, CUEDC1, KATNAL2, SNORA73A, VRK2, PIGA, RABGGTA, ALG12, TIMM9, AGPAT5, RN7SL832P, RNA5SP21,
RNF5, CHD6, B3GALT4, E2F7, CEPT1, HACD1, ST6GALNAC6, RSRP1, ENSG00000231294, RTN3, DOP1A, NPTX1, ENSG00000259424, PCGF5, UTS2B, ENSG00000268858, SLC26A11, KCNK5, DOK6, CRISPLD2, AC018761.2, IL12B, SF3B3, NIPBL, AL357314.1,
YBX1, LOC101927572, ZFC3H1, ZEB2-AS1, ZDHHC13, DENND6A-DT, MTCL1, POLR1A, ENSG00000262001, YAE1-DT, ENSG00000196295, VWA5B2, LTBP4, LRP4-AS1, MRPL20-AS1, NUTF2, YAF2, TMEM120A, MAF1, RAD9A, SMIM15, ZDHHC3, ANAPC5, RECQL, LOC105370947,
GADD45B, ENSG00000186301, KRT80, SEC61G, ENSG00000257135, ETV6, PIKFYVE, STAM2, TUBGCP5, SOCS1, SLC37A3, ECH1, MAN1A2, ENSG00000262099, ENSG00000233937, MICU2, ENSG00000230530, DDR1, AL135905.1, CHTOP, C9, RPP14, CINP, ANKRD27, CASP9,
ZNF544, USP51, ENSG00000230337, NEMF, GOLPH3, COQ8A, AL158152.2, ENSG00000277922, SPOPL, CCDC97, COA1, ENSG00000248275, ENSG00000231441, ENSG00000259132, ADAM15, TMEM231, ENSG00000203546, KRT10-AS1, BMS1, CFD, WDR1, GTPBP8, SMG1P3, ZDHHC7, ENSG00000233246,
ATAD2, CSRP1, ITGB1, TMEM121, SUPT16H, TMEM161B-DT, ENSG00000226499, HELLS, BOLA3, FDXACB1, RAB4A, RAD51-AS1, SULF2, SMARCE1, SRPRB, AC008734.2, IFIH1, MCMBP, RNF170, IFT25, ZNF267, SLX4IP, ENSG00000261071, CORO1B, ZNF557,
ENSG00000235944, SBK1, ZNF709, COL6A4P1, ENSG00000228175, DIS3L2, GRN, RDM1P5, PLEKHM3, ZNF438, PARVB, POLR2D, ARHGEF19, MTRR, PAQR3, DNPEP, ATRN, RBM14, HIPK1, MIR4425, ACADSB, BUD13, GID8, ANAPC4, GATA2,
URB1, QSOX1, GEM, CHKB, SLC35A2, CIDECP1, SPRYD3, ENAH, ISG20, KBTBD6, BFSP1, PALM2, MAFTRR, TMEM9B, ST3GAL1, CYP26A1, PHF10, BCAT1, KLC4, NIPAL2, GJC1, UTP6, LIMK1, ZNF778, EDC4,
ENSG00000236153, EME1, ATF6-DT, ENSG00000267334, HCN3, SLC25A29, HAS3, ENSG00000253603, ZNF547, ZNF189, AC009133.4, PSMA1, ZNF621, MRPL20, BBS7, EXOSC9, LIMA1, NCBP2, SPPL2B, HOXD8, ZNF32, SELENON, ENSG00000280331, CFAP43, PIP4P1,
CDK8, DALRD3, METTL23, TDRD3, AL592211.1, RMI1, SETD4, SIGMAR1, UBXN6, SNORA17B, ADCY9, KTN1, ARFGEF3, MOGS, SLC24A1, GFI1, CAP1, MIR210, DUSP14, ZNF235, ABHD3, MIR4757, CDK19, ENSG00000256825, CHURC1-FNTB,
ENSG00000237017, AC211476.2, CAAP1, ENSG00000269403, GDPD5, ZNF436, PSIP1, RN7SL266P, LRP6, ARFGEF1, IRF2BPL, RPS5, ENSG00000270775, SF3A2, RIDA, AAR2, SIGLEC9, SIRT6, IPO4, C1QTNF6, ZSCAN9, MYO9B, METTL2A, NDUFA5, HCG15,
RPN2, METTL9, AC005785.1, XPO7, ZNF549, NTPCR, CYP2E1, COSMOC, PI4K2B, ACTG1, LAMTOR5, MED23, LRRC37A5P, ZNF391, ECRG4, BUD31, ALS2, XAB2, FAM3C, DDIAS, ASXL1, TLN2, HYCC1, ZNF331, USP22,
MAP2K5-DT, HOXA-AS3, H2AC15, KLHL25, DENND4B, NLRC5, BCCIP, B3GNT8, DPYSL4, TUBA3FP, ZNF79, AL139286.2, NLGN1, HIP1R, POLN, DHFR, ENSG00000272969, LRIG2-DT, AC138028.6, ACTR6, FYRD1, PPP4R3B-DT, DNASE1L2, NT5M, ATP6AP1-DT,
ENSG00000270393, ZNF281, USP34-DT, ASS1, PSEN2, PRXL2C, REEP5, ARHGEF2, ENSG00000215464, CLPTM1, PPP4R1, AC103952.1, H4C1, ARSG, PSMB10, TRAPPC10, AL663074.1, FXYD5, HAUS4, MIR5695, PLXNB2, TRIM36, CYTH1, RNF26, ENSG00000270607,
LAG3, ZFPL1, ENSG00000251461, CCDC14, RBFA, POLRMT, RIOK1, IFRD2, R3HDM2-DT, EXOC6B, NUTM2A-AS1, ATP6V1F, B4GALT6, RNF186, POM121, ATP6V0E1, RAB5IF, RAB40C, EXOC1, CARD11, LHX3, SNORA24, LRR1, LINC02226, USP54,
DNM2, HSBP1, USP35, ENSG00000279259, SNHG7, ZNF256, DCXR-DT, NOP10, SEPTIN10, SNRPA1-DT, HES1, EXOC4, LINC02777, ENSG00000272762, UBA6, AC110285.5, UTP20, ENSG00000273674, TNFAIP3, MEAF6, TMEM79, NRP1, ZNF44, CHD9, VMA22,
STAG3L3, TYW5, CRISPLD1, RAMAC, CGRRF1, ENSG00000260498, LYPLAL1-DT, SETD3, KAZN, STEAP1, PPM1H, DNAAF1, SLC39A5, PAQR4, TFDP1, ADRM1, TBC1D15, GNL2, ENSG00000279428, RGL2, ENSG00000246982, RMC1, DDX46, TATDN2, PIK3R1,
SMC1A, SSBP4, ATP5PB, CENPX, ERAP1, PFN4, ENSG00000259053, DPYD, MAGED1, SLC6A6, EPC1-AS1, ERICH6-AS1, NOD1, MCM7, ATG4C, ENSG00000254678, BRMS1, BAG5, MTG2, REM2, ZSWIM6, MYL12B, STRN3, ALDH7A1, PLCXD1,
ARHGAP33, CNOT2, SAT2, DRAM2, PUS10, C19orf48P, SLC20A1, TMEM161B, AC112907.1, LAMTOR4, SDHAP2, ANKLE2, LTN1, TRAM2, AXIN2, CHKB-DT, MAGT1, PPAN-P2RY11, BAMBI, PRRC2C, DTYMK, SARAF, ZNF512, RNA5-8SP2, AC016773.1,
PTPRA, DUSP8, LINC01572, MROH1, INTS11, DYRK3-AS1, TNIP2, DGAT2-DT, RNF167, PTPRK, METTL16, GADD45GIP1, AL109811.4, SIX2, GKAP1, AC087164.1, PSAT1, SHISA2, ENSG00000270136, ORC5, ULK1, MON2, PLD1, SS18L2, FAHD2A,
BRWD1, ATXN10, SLIT2, CCDC38, EEF2, UPF3A, SPDL1, SUGP2, SYDE1, PSPH, POPDC1, RAI1, ENSG00000256030, ZNF789, TBCB, ENSG00000238290, CLCN6, NKAPP1, OXA1L, EPG5, GPATCH8, BICRA, PLAGL2, SIRAL1, TPT1,
POU3F2, ENSG00000280554, UBQLN1, G6PC3, KHSRP, KIF27, SIAH1, AC100793.2, NOC3L, ENSG00000259080, SCRN3, P4HB, RPS6KA2, ZNF451, ALDH3B1, CEP250, MMACHC, PSMD7-DT, OXSR1, PRDX2, TEAD4, DDB2, ARL14EP, ENSG00000242337, DENND6B,
SH2D3A, PDSS2, PSMG1, ESCO2, INSIG2, INTS13, RNU7-27P, ZNF266, TMEM120B, ACVR2A, ALDH4A1, THADA, RAB33B, DBIL5P, MYC, WDR93, FRAT2, MRPL16, DNM1, FAM184A, TMIE, ENSG00000280440, ETHE1, VPS13B, ENOX2,
KHDC1, FBXL9P, MIR3189, BPHL, ZYG11B, PTTG1, CCDC88B, OLIG2, EIF3B, PASK, YWHAE, DZANK1, SYP, SNORD83A, TSGA10, ACOT9, KIF18A, PDLIM7, MARCHF3, C2orf48, RPL3, FRAT1, SLF2, SLC25A32, PGRMC2,
TUBGCP4, PTP4A2, GIN1, ENSG00000283201, HINT2, SHCBP1, SMAP2, WASF3, DEPDC7, ENSG00000233723, FTCDNL1, LINC01970, PPFIBP1, RUNX1T1, NOSIP, RPS15A, ZNF711, RND1, CDK5RAP2, MTMR11, UBAP2L, ZNRD2, AC019103.1, BRPF1, LRRC8C-DT,
FLJ13224, SAYSD1, GGCT, ZEB1, PRRC1, AC243585.2, SLC25A30, DGLUCY, OFD1, MACF1, ENSG00000156273, TAF12, SMG6, PSMC1, MAD2L1BP, ENSG00000271741, ZNF337, ENSG00000254635, AIMP1, ENSG00000227398, LINC01972, CXCL3, CHMP2B, AC079305.3, LOC124904695,
GPD2, SAXO5, PDIA5, POLDIP3, CENPH, MAK16, NOL9, SCAND3, DONSON, ENSG00000259788, ENSG00000230310, COPB2, ZBED3-AS1, PRIMPOL, AL137856.1, ENSG00000266929, SOCS7, SNORD86, OCIAD1, UNC13B, MAST4, ARK2N, RFX7, MAPK11, MLEC,
SLC9A1, TSTD3, CDC25B, UACA, TNKS, ZMYND10, KRR1, AATBC, SLC25A33, COQ2, PHLDA3, RAB8A, RSPRY1, PRPF6, MGAT4B, WDR55, VTRNA1-1, SLC16A3, UBP1, PSMC2, HIKESHI, ENSG00000262583, ULK2, LRRIQ3, PEX2,
SUGP1, DSC2, UPF1, LOC124904522, ABITRAM, H4C5, TTYH3, LTO1, AQP11, MARF1, LTA4H, RXYLT1, MIR6790, NDRG3, PINX1, TRAPPC3, RALBP1, TRMT10A, HOXC-AS1, EIF2B2, DNMT3B, LOC100507053, KDM4D, THAP9-AS1, ACTR1B,
C5orf22, PAQR5, LIN37, TMEM70, ANKHD1-DT, ENSG00000278592, RPL8, ENSG00000279453, NBPF19, NDUFB5, BTG2, AP2M1, SCARNA2, GEMIN8, ARF3, LENG8, TRAPPC12, PLD6, FDX2, CFAP97, GCC1, GADD45A, LOC124903931, UMPS, KYAT3,
OBSCN-AS1, PSMF1, STARD7, DLG2, ZNF780A, YKT6, TVP23B, WDR47, ENSG00000188365, USP31, CCNL1, CCDC110, TRNAU1AP, GIT2, MPV17, UBA52, C17orf100, LINC00937, PSMC3, EMBP1, CPEB1, EIF4G3, ZC2HC1C, LONP2, ENSG00000279673,
TDRD12, PROSER2, RBM15B, TBCC, AC138466.3, BUD13-DT, DPF1, DLGAP4, KSR1, COX10-DT, NPHP3, CAB39, TBC1D8, EAF1, LINC02609, FKBP7, PC, MUTYH, CLIC3, HSPA12A-AS1, FUCA2, KLHL8, FGF8, COA6-AS1, RPS27L,
SLC25A14, ST7L, TMSB15B, ATOX1, PTDSS1, MALSU1, FAAP100, ZNF567, FOXA3, SLC35F2, COL9A2, LARP1, KCTD9, RABGAP1, CMTM7, RNF113A, CCNE2, INTS6-AS1, ERO1B, RPL23AP82, EPHB6, CLDN16, GALNT11, HLA-E, TMEM200B,
HMGB2, RASSF7, MCC, RASSF1, HECW2, CATSPERE, BARHL1, UCK2, BGLAP, RCC1L, ADAP2, TRCG1P, CEP57L1, PARP9, ENSG00000215878, YARS2, AL354919.2, ENSG00000238045, UBE2E3, HS3ST3B1, ENSG00000231770, ZNF485, PET100, P4HA2, CDC20,
AC093520.1, SRP68, GABBR1, CLASP1, MANEA-DT, METTL1, POLB, LRP1B, ISOC1, RAB35-AS1, AC005606.2, ENSG00000272162, ENSG00000223478, VPS36, STIMATE-MUSTN1, AC027682.6, SNX19, ATP5F1B, SERBP1, MOK, CSNK1G3, PRC1, ERCC1, INCA1, HOXB3,
ENSG00000258924, ZNF687, NMRK1, TXLNG, MLF1, ENSG00000272869, ENSG00000276089, MAPKBP1, PRPSAP1, DCTN1, AMPD2, AK2, CTSC, SLC29A1, RMND1, FBXO11, RNF181, SFPQ, KATNIP, ZNF213-AS1, TRMT61A, ZBTB41, AC016405.2, MT2A, FPGS,
RUFY1, APLF, ENSG00000282975, SPATA33, EDC3, AL117335.1, RNF25, ODAD2, ZNF260, XRN1, HECA, BRSK2, LRRC8E, COPB2-DT, ENSG00000260622, ZDHHC16, SENP2, ANAPC1, SLC2A11, ENSG00000280180, TTYH2, ENSG00000227018, ENSG00000239911, ATP2A1-AS1, CCDC69,
TIGD5, IFT46, TXNRD2, CSTF3-DT, NSA2, ENSG00000261242, BCDIN3D-AS1, AHI1, REL, DUSP22, HOXC9, ENSG00000229539, TNFRSF10C, NUP93, HNRNPA1, HTT, UBASH3B, KAZALD1, ORC2, UBE2L6, AGPAT1, PDHX, ENSG00000269837, ZNFX1, LRIG1,
CYB5R3, LARP6, AL390866.1, EVA1A, DUS2, NHLRC2, FOXA1, COXFA4L2, CDHR3, PWP1, ACVR2B-AS1, TCTA, NOL10, PACRGL, ASPA, VTA1, DPP3, ADGRG6, ZNF580, LXN, MYO5C, ENSG00000176700, SH2D3C, CPLANE1, AKAP9,
NCOA1, SLC4A2, ITM2C, COASY, ZNF71, SYTL1, AC011445.2, ZNF830, LARP4, PTAR1, ALG3, PCTP, TEX14, MED31, OXNAD1, AL691403.2, RAD51C, HSPA2-AS1, IMPA1, DLX6, PSMG4, NOL4, SLMAP, CDC73, RABGEF1,
ATP5F1E, SERINC4, H3C12, FAF1, AC018926.2, ENSG00000229498, STX5, TIMM8B, AL512380.2, NECAP2, NSUN3, BCL2L13, ENO3, SALL2, ENSG00000247699, KHDC4, BCDIN3D, ENSG00000223797, TFAP4, AFF4-DT, KIF20B, VWDE, ARRDC1-AS1, IKBKB, MMP24OS,
AC040914.1, THAP12, CCDC77, TNK2, SMYD5, AGPAT3, CETN3-AS1, KPNA2, RNF8, AC011498.1, SEC24B-AS1, LINC00240, TRIM45, PSENEN, SNHG8, FLNC-AS1, IL11RA, CDKN3, MRPS27, RNF13, ANK2, LTAP1, HOXC-AS2, SET, ENSG00000251467,
UBE2K, ENSG00000246250, AGBL3, FOCAD-AS1, UNC119B, FAXC, MAPK9, FHOD3, CAPN5, ENSG00000266969, LRRC37A3, ENSG00000225511, MARCHF2, CDT1, KRABD2, RASD2, ZNF140, PLPP7, NANOS1, QARS1, CENPS, TRIT1, BTAF1, ARHGDIA, CDK6,
MIR4453HG, LMNTD2, ENSG00000225975, RHOBTB1, ENSG00000227775, NFE2L2, BBX, C1RL, ENSG00000184220, ZNF517, KAT7, EIF3H, DDX27, EFNB1, TCEA1, MEF2A, STIM2-AS1, EGLN3, LSM14A, ZNF169, AP001267.1, ACOX3, CALR, MYL12A, SMG5,
DNAAF4, AGPAT4, SEPTIN7P2, SNORD46, FARP2, USP30, ASPH, TMEM117, ENSG00000274605, TRAM1L1, ENSG00000229582, RN7SL649P, BRD4, MEIG1, AL137802.2, CNTN2, FABP3, AC125494.1, MBD3L1, FGD5-AS1, SPTAN1, NDUFS8, DMC1, CD300LG, KPNA5,
AP006287.2, ALKBH2, ZNF559, CLTB, SNAPC3, CAMK1, LZTS1, ALG1L9P, ZNF286B, ZBTB11, TBL3, NSFL1C, GATD1, VEZF1, ADPGK, VRK3, ENSG00000159216, CADM2, MAP2K4P1, MEIS3, SERHL, REEP2, RFX2, CGB7, ZNF74,
ESF1, LOC100652758, RN7SL1, HSPH1, SNX5, KCNG3, NARS1, IWS1, HOXB5, GOLGA2, CEP55, RPP30, ZNF615, C19orf25, ENSG00000203414, ENSG00000277524, CTNNB1, CROCC, ZKSCAN2, SNORD62A, CYB5R4, AL353801.3, MIR4323, PFAS, ENSG00000272172,
TUSC1, MKRN2, AC114730.1, AC012676.3, RIC1, PHB2, SMYD4, AL391095.1, ENSG00000261067, CDC37L1, YIF1A, CYP51A1, AC137630.3, PDS5A, LBH, ARPC5L, PITX3, TMEM170B, ARHGAP21, LRPAP1, ARL8A, SRSF2, ATP6V1E2, NUCB2, RPS16,
ZNF276, ZNF56P, MRPL43, ENSG00000254854, USPL1, GAN, C19orf12, ENSG00000255145, ACTN2, RPL7L1P9, SRD5A3, SCLT1, PYGO2, POLR3GL, FANCI, PPA2, GATA3-AS1, FGF11, ZSWIM8, CPB2-AS1, KIAA1328P1, NTHL1, H2AX, MAP3K5, SUPT5H,
PNRC1, KCTD21, BLOC1S3, ALG14, NPPC, VEGFA, LYSET, PREB, ZFP62, RNF2, NCK1, SMARCAD1-DT, ENSG00000258957, MGA, TSPAN17, COMMD1, DDX1, ARHGEF25, CHAF1B, TRIM27, MFSD1, CROT, ZNF274, GNB1L, UEVLD,
KCNJ2-AS1, ENSG00000245322, AL391262.1, EXOSC4, ZBTB48, ENSG00000218537, MAP3K2-DT, ODC1, MAP3K4-AS1, TMEM187, C11orf68, MARK3, L3MBTL2, FTSJ1, DNAJC3-DT, ENSG00000145979, DVL3, SNAP23, SNORD37, NEK8, SOS1, ENSG00000257800, ENSG00000253552, ADGRE3, MCL1,
SAMD8, RPS2, MGRN1, CCDC86, ZBED5-AS1, AHR, MARCKSL1, AASDHPPT, ENSG00000240006, GASK1A, MIR4638, AL121672.3, ARMC5, SNORD25, ENSG00000272916, ATP13A1, UBE2Q2P2, CPNE2, LPGAT1, ENSG00000269019, YTHDF3, MMUT, TOMM6, C9orf85, GAPDH,
AMPD3, ZFP36L1, PDXP-DT, ENTPD3-AS1, ZMYM6, TCEANC2, TMEM39A, PI4KA, RNY4P37, PRIM1, FOXP1, NLRP14, VWCE, ZBTB21, FAM120AOS, NUDC, NFATC4, NBR2, LRRC23, KCTD11, SCAF1, PCNT, ZNF445, ZNF8-DT, CEBPG,
PICK1, KIF2A, ENSG00000280893, PARP3, ELOVL6, SURF6, HERPUD1, ENSG00000237436, ENSG00000279048, CERCAM, OBSL1, KIF17, ENSG00000249738, RPL14, FLOT1, CDC42BPA, ZMAT5, AC012485.1, PIGV, LINC03146, RGCC, ITSN1, TOB2, ZBTB26, GPR20,
AC091153.2, AL049840.5, R3HCC1L, IPO9, KPNA3, KLF2, PPIB, EML5, TMEM258, ENSG00000277611, OGFOD2, TRIM65, CDCA7L, RPS28, RPS14, FAUP4, NINJ1, TRIM39, ZSWIM7, ENSG00000260729, EML1, AKAP8, EOLA2-DT, DNAJA2, STX18-AS1,
BLTP3A, ENSG00000275613, EMC7, CDONP1, TOMM5, SNORD84, ZNF790, FANCL, FNBP4, HOXA3, DNAJC22, GTF2A2, LOC105370941, DUT, VPS9D1-AS1, ARHGEF1, ARF1, PLS3, VCL, SLTM, AL358472.4, XPA, H3C1, ZNF614, MFSD11,
GSTM4, AC016027.1, AIG1, HMGXB4, THAP1, LFNG, CEBPA-DT, RGMA, CEP43, CDK13, TMEM167A, ST8SIA4, DOC2A, RANBP1, AC007029.1, ECI2, ENSG00000225407, RPL17-C18orf32, ENSG00000204685, ELL3, AP1M1, GGT7, VTRNA1-2, ENSG00000271849, FAM76B,
HSD17B6, HEY2-AS1, ABHD14A-ACY1, DNPEP-AS1, TMEM248, HCN2, SDHAF4, F12, FAM241A, BCAR1, TMCC2, MTFP1, ABHD1, TTC39C, AC025766.1, RFTN1, AC008443.4, LOC105378482, FGF22, TNPO1, GLUD1P3, ENSG00000238123, RUNDC1, NDUFAB1, MPHOSPH9,
CNOT3, GOT2, TEDC1, WDR31, TKT, LOC101929609, ZBTB5, CORO7-PAM16, DDX56, SNORA3B, AFF3, ERCC6L, ENSG00000271119, E2F6, SHARPIN, BCL7C, TMEM67, AK8, SLC1A4, MBOAT2, ENSG00000163602, AC090607.5, WNT10A, ELAC1, ENSG00000227959,
ENSG00000151327, SNORD65, SCAANT1, FAM199X, DANCR, TBC1D32, IRAK1BP1, SLU7, LOC100506235, MND1, FTH1, CASKIN2, NAXE, ZNF608, DERA, SLC9A8, POLI, TUBGCP2, GUSBP11, TMEM126B, ENSG00000236514, GMNC, PXDC1, AP001062.2, RELL2,
MRPL38, NIN, ACLY, UBR4, CBX2, STX17, ENTPD7, HOXD11, ENSG00000242759, DNAI7, PITHD1, CCDC25, H2AZ1, UBE2L3, ARL6IP4, MIER3, ENSG00000254929, MBD6, ENSG00000260101, ERBIN, AP005329.3, TMEM50A, TMEM161A, IFT57, CCNB1,
NDUFS7, ENSG00000261202, ANAPC13, AC034102.3, ITFG1, SYT3, NBPF1, POC1A, PLEKHG5, ARHGAP44, DENND1B, ENSG00000203804, DIMT1, RPL11, RNF222, CDK16, POU2AF3, TSSC4, KRT10, KIZ, CEP192, ANKHD1-EIF4EBP3, PEAK1, GPHN, POMGNT2,
EXOC6, SNORD12, NLK, ENSG00000120709, HACD3, RNF213-AS1, SMURF1, KRT8P36, ENSG00000280426, PLA2G12A, BTBD6, TPMT, SIM1, ITGB1BP1, SEMA3F, CDC50A, ZDHHC22, TRA2B, PCBD1, ISCA2, CDC37L1-DT, CC2D2B, NARF-AS2, C1QL4, SLC12A9-AS1,
GBA1LP, RETREG3, MYL6B-AS1, ENSG00000259349, PRDM10-DT, TAF8, PCBP4, LZTR1, GPN1, QTRT1, NDUFB8, SAMD4A, CAPNS1, ERICH6, SLIRP-OT1, CRABP2, CD68, MIR6832, SAT1, ATP11A, Telomerase-vert, XRCC6, RN7SL672P, XPO4, TWSG1-DT,
ENSG00000257155, DHX30, STAB1, RPS6KB1, CARHSP1-DT, GPR63, RAB7A, HSF2, BMPR1A, ARPC4-TTLL3, AC073263.2, GUSBP1, NR2F1, ZKSCAN1, RGS19, SUGCT, ENSG00000272562, ENSG00000148362, CFAP36, IQCK, MIR616, VPS33A, SLAIN2, KIF21A, PHKG2,
SGK1, POLE, AC008878.3, GAS2L3, NUP93-DT, ZCCHC18, TLCD5, ERAL1, AL731577.2, KDM5A, SPECC1L, LINC02614, FBXO24, PHLDA1, NDFIP2, FNDC4, CNNM3, MRPL9, CHMP6, FIGNL2, RCL1, KCTD1, KLHL27, UPP1, PNPT1,
CHML, GOLGA7, MSLNL, NCKAP5, MCM4, ENSG00000182912, MRPL47, MIR762, STT3B, RBM4B, AC078846.1, STARD3NL, ZNF583, ANKS6, PLPP3, VSIG10L, MGC16275, THUMPD3, ATG16L1, SMARCA4, ENSG00000248925, ZNF691, CASP3, UTP18, FARSA,
TRAPPC13, SYVN1, AL136131.3, ZNF45, AC009163.7, SORL1, RILPL1, MX1, TSEN34, SQSTM1, LARP4B-DT, NDUFS4, ENSG00000276991, SNRPF, ACBD3, ATP6V0E2, HOMER2, PGF, TAS1R1, POLR2E, CHCT1, ZHX2, ZNF219, ARHGEF3, ENSG00000223745,
MTOR, HEY1, NEU1, DNAAF5, FBXO2, NEK6, PIERCE2, AMOT, RPF2, POLR2C, KANSL3, ANGEL1, AC134682.1, MNT, LINC00324, SLC3A2, M1AP, TLE7, PIGL, ZFYVE19, FKRP, MXI1, STX16, LRRC45, HES6,
UBE2D1, TADA1, RASSF1-AS1, MYO1E, AL365436.2, PIP4K2C, DCAF8, ZKSCAN5, ENSG00000119812, PTBP3, RPAP1, SEMA7A, PXYLP1, MBNL1, KCNH3, SLC35E1, SBDSP1, SNORD30, DCTN6-DT, DIDO1, PCDH9, BAG1, ENSG00000233483, FRG1BP, CAB39L,
ZNF76, FBXO42, PCOLCE, KRTCAP2, CLDN1, MOCOS, HNRNPU, RPL7, TRPC4AP, ERLIN2, RHOQ, ELOVL7, C22orf23, SF3B1, RPPH1, CDC25A, CTDSP2, PLPP5, LSM1, TECPR1, RNU1-123P, PDCD7, ITPRIPL1, SNRPC, INO80B-WBP1,
STOML2, GORASP1, MSTO1, MIR301B, SMPD4BP, ENSG00000268230, PRPF39-DT, ENSG00000234355, CROCC2, TBC1D8B, AC022916.1, HECTD1, ENSG00000255966, SLF1, ENSG00000271335, ELF2, CRELD2, CITED2, SNX1, GGTA1, ZNF850, INTS6, ACAT1, DMWD, ENSG00000280152,
AC073842.2, GET3, HDAC2, LRFN4, NINJ2-AS1, POGLUT3, TSPAN10, SELENOF, ASTN2, KATNAL1, TXNDC9, GNE, PELP1-DT, LNCOC1, GET1, EPB41L4B, ENSG00000177822, NRAV, AL118558.3, ENSG00000257129, ARRB1, HS1BP3, SELENOK, SLC25A46, DPY19L3,
ENSG00000233547, TOB1, ISL1, LRRC14, CCDC78, MIR3178, DGAT2, MIEF2, ENSG00000229388, AC008897.2, NHEJ1, ARPC2, LETMD1, Z94721.1, NTRK1, IDH3A, SAMM50, CAV1, NUP50, SHROOM1, VMA21, RPAP3, RBM8A, ARPC3, CYLD,
SIGIRR, ETAA1, ISOC2, PPP1R12B, COIL, ARL2, BRD2, NCOR2, SNHG29, POLR3H, DIS3, ZKSCAN8, VHL, COG8, MSC-AS1, ZNF616, TBCA, FBXL16, ARIH1, MRPL27, ST8SIA6, RNASEH1, ENSG00000239969, OPA1, TRMT5,
XPOT, LRBA, COPS8-DT, IRF1, USP32, CCNY, ENSG00000228043, ENSG00000274269, POLD4, ENSG00000169093, FOXO3, LOC115308161, ATG4D, HAUS1, HSDL1, HAX1, BTG3, FADS1, HS2ST1, CD46, ENSG00000255439, KBTBD11-OT1, RLIG1, TIRAP, PTK6,
LINC01558, RNU6-45P, ENSG00000231188, THBS1, ENSG00000259467, NPHP4, SLC9B2, ACVR1, TMEM131, PAXIP1, MESD, FBN1, GPR27, NFKBIA, SPOUT1, RBM27, PLPP1, DEK, ARHGAP29-AS1, MAFG, SLC35B2, OGFOD3, ARC, AKAP17A, LSM7,
MRTFA, GNAQ, SNORD12C, CREBBP, NTAQ1, KCNJ2, CCDC127, PAQR5-DT, ENSG00000279799, FKBP4, TST, PRSS30P, RAPGEF6, HDAC10, ILF3-DT, RPLP1, RIOX2, AC093484.4, SEH1L, SNORD42B, KIF13A, EIF2AK1, AEBP2, RNF41, MIEF1,
FBXW11, USP7, PSMA6, HAPSTR1, ENSG00000279086, MAPK7, SKIC8, NFS1, TXNDC11, HERC5, C10orf95, TEX264, ZNF527, MARK2, PNMA2, AHSA1, FPGT, SREBF2, ZNF81, HAND2-AS1, MAFF, CDK10, RN7SKP80, TIPRL, MEIS1,
C6orf52, TAF5L, MTMR4, YME1L1, ANKRD49, DEPDC4, AC055811.3, SLC6A12, FAM111A, MINDY4, CLTC, TRAPPC14, RCE1, ACTB, SDE2, DCAF5, AP001198.2, STUM, CREBL2, ABCB8, PUM3, ENSG00000124224, ENSG00000257355, ABL2, CD99P1,
GCNT1, ABI1, ENSG00000105889, CASC2, FSAF1, AC104472.1, MIA2-AS1, MANEA, RPUSD1, ENSG00000242686, CTSL, CAMTA2, SLC39A7, DDX25, NDUFB9, LRRC47, PLK2, MIR4500HG, UGT8, ADPRM, CCNC, CFAP46, PPP1R35, IFT122, ENTPD4,
HSPA1B, MEIS2, SLC27A5, AKTIP, KIAA1191, EIF2AK4, ENSG00000278013, KCTD2, DSN1, C7orf57, ALKBH6, NUP98, MIR6895, DCAF1, TMEM101, ENSG00000269054, IFT52, TDH, CRTC1, MAP2, TUBD1, SALL4, MOB1B, STK38L, MRI1,
DNAJB1, H2AZ2-DT, ANKRD16, ENSG00000263917, NUDT18, CCDC171, TRAPPC9, LOC124901405, ZFPM1, SNORD15A, COL20A1, VPS9D1, IL9, LBR, NSDHL, USO1, CHSY1, TNRC6A, DYNC2H1, HEXD, MSL2, TMEM169, EIF5B, PAWR, HSPB1,
CHST15, PRXL2A, MRE11, ENSG00000223473, ZNF525, NDUFB4, CCDC18, NICN1, ANAPC16, MRPL14, LRP5, MYCNOS, NAPEPLD, GTF3C1, ARHGEF12, ATG2A, ATP6V0E2-AS1, ANKFY1, ENSG00000273249, CMTM4, COX18, CCDC82, TCF3, CMC4, NECAB3,
ABHD2, PPRC1, STAMBPL1, MARK4, NPL, TOP6BL, NFKBIL1, ARPC4, MYH10, AC004528.1, PTPN2, TSR1, GARRE1, HINT3, ZNF487, AP001062.3, CEP57, STK17A, RAB9A, BTBD2, MIR141, BAZ2A, GMPR2, FCRLB, ANKS3,
MAP1LC3B, C1orf74, EPPK1, BAP1, MATN1-AS1, VPS4B, DR1, EXTL3, C3orf52, MYD88, AC011498.2, CERS2, EXOC3, LOH12CR2, ZRANB3, AZIN2, HSP90B1, SH3RF1, STXBP4, PRDM1, ENSG00000230832, CCDC134, CSTB, HSPA14, ZNF543,
DOCK4, LRP8, TMEM128, NEIL3, NOTCH1, MIR4716, ENSG00000223650, ENSG00000271002, MRPS18B, RUVBL2, MSMP, ENSG00000259316, ENSG00000221031, SLC10A7, ADCY3, ANKRD11, ENSG00000282381, NUS1, CCDC112, AC002310.4, DNAH14, SIAE, AC093503.1, WASL, PPIH,
CDH24, LINC02453, CYC1, EFR3A, NKIRAS1, SUMO2, ENSG00000233396, CEP78, LRSAM1, HIPK1-AS1, USP37, LOC105372295, Metazoa_SRP, ZNF613, TPM1, AC008406.3, MORF4L2, CCDC57, PITX2, BCL2L12, AGPS, PRR11, CERS4, UBXN7, NBPF12,
EXTL3-AS1, DAB2, AC005486.1, ENSG00000283515, TMEM97, ZBED3, ZZZ3, R3HDM1, ABCB6, PSMA2, ARID5B, NKX6-1, SPAG1, MVD, MFSD2A, LRRC9, ENSG00000261197, EIF4H, TAGLN2, ENSG00000255121, FAM47E, TUSC3, MSRB3, RNU11, TSC22D1,
HACL2, LYSMD3, SH3YL1, ENSG00000281501, TMEM167B, GUCD1, LETM2, CCDC174, ZSCAN21, PRKAB1-AS1, ODAD1, USP28, PPCS, MIR5188, SNAPC1, C19orf53, ENSG00000277324, SMBD1P, MICOS13, VRK1, TMX2, STRN, SIRT1, ZNF833P, GATA4,
MYADM, C2orf68, FOXP4-AS1, WASF2, ZMIZ2, PARP4, AP001432.1, DHX9, HSPA5-DT, RRP7BP, AC118755.2, ENSG00000254692, TSC22D4, RGMB, ENSG00000228144, CNPY4, GAREM1, CD82, OVCA2, UBE2M, BAG2, CA5BP1, SLC25A25, FBRS, MAPK15,
ENSG00000272410, WDR33, SH2D2A, POT1, ZNF687-AS1, NBEAL1, FAM111A-DT, MAP2K1, ENSG00000223653, ZNF295-AS1, SNRNP27, LONRF3, TDG, LRRC28, UBTF, ILF2, HCFC1, ENSG00000277572, HRAS, NIPAL1, SLC30A5, TMEM234, ENSG00000268750, ENSG00000270299, BAIAP2,
CSRNP1, ENSG00000256591, LYRM7, PSMD2, NF1, TMX1, AC004895.1, FPGT-TNNI3K, NMT1, MRPL48, AL596094.1, ICA1, INO80D, AP001619.1, ENSG00000240050, BRSK1, ENSG00000278952, MRGBP, LACTB2-AS1, ADA, MIGA1, DOCK9, KNTC1, TMTC4, PLOD2,
ENSG00000260430, MYORG, CCDC117, USP13, HNRNPL, POLR1E, CXXC5, PAXIP1-DT, SMG7, KIF9, CCDC8, MID1IP1, CENPW, SHISA5, SAMD11, ENSG00000269038, PRR12, MED8, ZNF398, DELE1, PHF1, AATF, PRPF38A, ZNF513, LINC00662,
LEMD2, ZSCAN12, NMNAT1, GFOD2, OSBP2, ENSG00000183308, TARDBP, GET4, DUBR, LMAN2L, ERLIN1, ATG16L2, GLRX2, NPLOC4, MCTS1, TMEM59, HSPB6, THUMPD2, BZW1, PLEKHA8, PIM2, ERI3, VPS18, ADIG, AL353803.4,
HASPIN, IL6ST-DT, STAG2, ENSG00000231920, TMEM105, DNAJC16, SPIN4, CARMIL3, GNS, TSPAN6, RN7SL2, PRICKLE1, FKBP2, ATP5MF-PTCD1, ASCC3, ENSG00000255292, CARS2, AC104123.1, AC134043.2, EEPD1, ZSCAN30, AMACR, LDHB, RAB11FIP5, PPP1R26,
VPS53, NUDT16, ACTN1, JMY, ARHGEF26, LINC01115, SLC25A45, CWC15, AKT3, ASXL3, PPP2R3B, RNU4-71P, WIZ, CCDC22, KMT2D, AL021707.8, CCNO-DT, TCTN2, IFI35, H2BC15, ENSG00000253553, PSMG3-AS1, TTYH1, KPNA1, GSN,
SLC7A5, ENSG00000258529, PDIA4, GATAD2A, NDUFAF5, WDR45, CIRSR, HCCS, ENSG00000188185, CD151, RNF38, PRPF40B, DNAAF19, TAF1B, AC022509.3, AARSD1, PLBD2, YJU2B, EXOC2, CLHC1, TXN, NFIA, LOC107985532, PAK1IP1, H2AC25,
EPB41L5, ATP6V0D1, MRPS24, ZNF33B, CTPS2, TTLL5, NOM1, ENSG00000169084, EMC10, ENSG00000226803, SCAF8, ZBTB34, PHTF1, ZNRF3, CHCHD2, AC245014.1, DDI2, OGDH, UBTD1, GATAD2B, CRY1, LAT2, EFCAB14, EPB41, RFC4,
GCOM1, ZNF581, AL160411.1, HSD17B4, AL359317.1, SNORD95, FGF9, AC007250.1, AL031280.1, ZNF20, CNTD1, COPS2, ENSG00000228956, NPDC1, RHBDF2, RPL13P5, HDGF, TRIQK, CCNB2, TM7SF2, ENSG00000233509, ENSG00000276116, ILRUN-AS1, RAD54L, USP25,
SQLE-DT, B3GALNT2, ENSG00000267751, RPSA, H2BC21, MKLN1, RBM23, BHLHE41, SCRIB, SCAND1, TMCC1-DT, UBA3, MALAT1, USP24, UNG, CSNK1G2, BTK, NT5C3B, EDEM2, DNAJB6, MOAP1, SLC34A1, WASF1, RAD54B, NRDC,
EFHB, GPLD1, RPS18, SLC35E3, MORC4, ZNRF2, STX5-DT, TEX52, SESTD1, AC142472.1, PPM1G, MAPK1IP1L, OCLN, PTBP1, FEM1A, SLC25A10, MIR638, GPATCH4, COMMD5, BSG, FIS1, FZR1, CLN8-AS1, AC006483.2, PPM1A,
FHL1P1, ATP8B1-AS1, CAPG, CDPF1, HSPBAP1, SEL1L, PSMD7, LINGO1, GRK2, LDLRAD4, Z98752.4, TRMT1, TYK2, ENSG00000270982, ACSS2, ZMYM4, ATRAID, SUPT6H, DCLRE1A, AC139530.3, RELCH, STAMBP, ENSG00000273998, MCM3, SP1,
SOX2-OT, RSU1, VPS50, ASAH2B, NDUFS3, ASB16-AS1, ZCWPW2, EGFL8, TRAFD1, WDR74, OSBPL6, CCND2, HSD17B10, PLAGL1, EIF3A, LRRC58, AC253536.6, PTPN13, DZIP3, GAS1, ENSG00000255339, CES2, SLC36A4, ZNF101, ENSG00000253582,
KHNYN, FHL2, DEGS1, RIOK3, DNAJC10, ENSG00000273485, TAMM41, SYNE1, LCN15, RNF14, KLHL12, ANKRD39, PES1, G2E3, P2RY11, DNAJC6, RSF1, LOC107986277, TRCR1, SZRD1, RAB27A, RAD51AP1, ENSG00000260350, AL138831.1, IL15RA,
EEIG1, FASN, ENSG00000227671, ZFHX3, LARS2, NCAPH2, SLC1A5, RBX1, ENSG00000225981, TACC1, RBMX, SNORD49A, MRPL22, SNX7, RPS27, SLC30A9, MIR320A, MDH1B, WAPL-DT, HTT-AS, MAIP1, GFM1, PSMB2, CARD10, ENSG00000249673,
ABT1, TLE4, FLYWCH1, EXOG, PDSS1, METTL8, INO80B, SSH1, B3GNT2, SYCE2, ENSG00000235042, SRBD1, WDR19, DCTN4, INF2, RPL37A, KLHL9, SNRPD3, ZNF252P, FBXO44, ITGAE, ENSG00000215154, THRAP3, PNPLA8, ZNF423,
ALG10B, AL162386.2, ATP6V0D1-DT, MTDH, AC242426.2, ENDOG, CHRNA7, ENSG00000259409, TBP, TUT4, ZAR1L, P3H1, PDE6G, DNAL1, ENSG00000276185, SPMAP2L, MED24, GNAS, SPTLC1, LOC124902108, ROBO1, PPWD1, ATG5, ECE2, SLC12A2,
MTPN, UBQLN4, SPCS1, PRKG1-AS1, CEACAM19, TNFRSF13C, IFFO2, JUN, LOC124904642, RBM26, CLGN, LINC01569, PPP6R1, PTGFRN, RGP1, SLC25A42, ZNF433-AS1, ENSG00000259943, GRWD1, SKIC2, IMP4, NFKBID, AC068473.5, TBC1D31, WARS1,
HPS5, RNU6-2, BMI1, GPR108, ABCF2, FKBP14, CREM, CPEB2, MYCBP, ENSG00000238279, DDIT4, HOXD1, DPCD, LPCAT1, HMCN1, ZNF624, SLC5A2, ENSG00000268163, RABEPK, CHEK2, ENSG00000141858, NFYC, REV1, SNORD50B, ZCCHC8,
ZZEF1, MAP3K11, ENSG00000249740, ENSG00000277502, C17orf67, LINC01409, GRHPR, STAM, ACTG1P25, EPB41L1, AL157813.1, TZMP1, CEP15, GNAO1-DT, BICRA-AS2, GPR143, TRIP6, ENSG00000228274, RASA2, NAGPA, TEX10, CORO7, RAB14, FYCO1, SKIC3

Factor: DCP1A (decapping mRNA 1A)
